protein kinase C (PKC) signaling pathway
Homo sapiens, Rat Genome Database Pathway Ontology annotations

Protein kinase C constitutes a family of serine/threonine kinases activated by diacylglycerol (DAG) and calcium whose signal transduction plays important roles in many cellular processes. Ligand-activated G protein-coupled receptors, via the Galphaq pathway, stimulate phospholipase C, which cleaves PIP2 into DAG and IP3. IP3 promotes calcium release.

Identifier: PW:0000840
Parent terms: is a signaling pathway involving second messengers; is a serine/threonine-specific kinase mediated signaling pathway
Evidence codes: IMP mutant phenotype; ISO sequence orthology; TAS traceable author statement

Genes annotated directly (32):
- BTK (Bruton tyrosine kinase): TAS PMID:15380937
- CDC37 (cell division cycle 37, HSP90 cochaperone): TAS PMID:19934406
- COPB1 (coat protein complex I subunit beta 1): TAS PMID:18491053
- FSCN1 (fascin actin-bundling protein 1): TAS PMID:15380937
- FYN (FYN proto-oncogene, Src family tyrosine kinase): TAS PMID:15380937
- HSP90AA1 (heat shock protein 90 alpha family class A member 1): TAS PMID:19934406
- LCK (LCK proto-oncogene, Src family tyrosine kinase): TAS PMID:15380937
- LDB3 (LIM domain binding 3): TAS PMID:15380937; TAS PMID:18491053
- PARD3 (par-3 family cell polarity regulator): TAS PMID:16525119
- PARD6A (par-6 family cell polarity regulator alpha): TAS PMID:16525119
- PARD6B (par-6 family cell polarity regulator beta): TAS PMID:16525119
- PARD6G (par-6 family cell polarity regulator gamma): TAS PMID:16525119
- PCNT (pericentrin): TAS PMID:15380937
- PDPK1 (3-phosphoinositide dependent protein kinase 1): TAS PMID:19934406
- PHLPP1 (PH domain and leucine rich repeat protein phosphatase 1): TAS PMID:18511290; ISO PMID:20819118
- PHLPP2 (PH domain and leucine rich repeat protein phosphatase 2): TAS PMID:18511290
- PICK1 (protein interacting with PRKCA 1): TAS PMID:18491053
- PLCB1 (phospholipase C beta 1): TAS PMID:17524618
- PLCB2 (phospholipase C beta 2): TAS PMID:17524618
- PLCB3 (phospholipase C beta 3): TAS PMID:17524618
- PLCB4 (phospholipase C beta 4): TAS PMID:17524618
- PRKCA (protein kinase C alpha): TAS PMID:19934406
- PRKCB (protein kinase C beta): TAS PMID:19934406
- PRKCD (protein kinase C delta): TAS PMID:19934406
- PRKCE (protein kinase C epsilon): TAS PMID:19934406
- PRKCG (protein kinase C gamma): TAS PMID:19934406
- PRKCH (protein kinase C eta): TAS PMID:19934406; ISO PMID:9677361
- PRKCI (protein kinase C iota): TAS PMID:16525119; TAS PMID:19934406; TAS PMID:20136499
- PRKCQ (protein kinase C theta): TAS PMID:19934406
- PRKCZ (protein kinase C zeta): IMP PMID:20570724; TAS PMID:16525119; TAS PMID:19934406
- RACK1 (receptor for activated C kinase 1): TAS PMID:18491053
- RASA1 (RAS p21 protein activator 1): ISO PMID:7588705
